sulfonate
Homo sapiens, Harmonizome dataset GeneRIF Biological Term Annotations

Set type: biological term
Association: gene-biological term associations from literature-supported statements describing functions of genes
Measurement: association by literature curation

Genes (10):
BRCA1, SLC28A3, CYP1A1, RAD9A, APTX, HSD11B2, TGM2, CYP17A1, PFKP, HSD3B1
